Disease: hereditary spastic paraplegia 80
Species: Rattus norvegicus
Database: Rat Genome Database disease ontology annotations
Description: A hereditary spastic paraplegia characterized by juvenile-onset of progressive spasticity and hyperreflexia affecting mainly the lower limbs that has material basis in heterozygous mutation in the UBAP1 gene on chromosome 9p13.3.
Identifier: DOID:0112341
Synonyms: autosomal dominant spastic paraplegia 80; SPG80; UBAP1-related condition
Parent terms: is a autosomal dominant disease; is a hereditary spastic paraplegia
Evidence codes: ISO sequence orthology; ISS sequence or structural similarity

Genes annotated directly (1):
- Ubap1 (ubiquitin-associated protein 1): ISO from OMIM; ISO from ClinVar PMID:25741868; ISS from MouseDO
